# Mitoxantrone

Organism: Homo sapiens
Source: Harmonizome dataset HMDB Metabolites of Enzymes
Set type: metabolite
Association: protein-metabolite associations by manual literature curation
Measurement: association by literature curation

A hydroxyanthraquinone that has formula C22H28N4O6. (Chemical Entities of Biological Interest Ontology, CHEBI_50729)

Genes (7):
- ABCB1 (ATP binding cassette subfamily B member 1)
- ABCC1 (ATP binding cassette subfamily C member 1 (ABCC1 blood group))
- ABCG2 (ATP binding cassette subfamily G member 2 (JR blood group))
- CYP1B1 (cytochrome P450 family 1 subfamily B member 1)
- CYP2E1 (cytochrome P450 family 2 subfamily E member 1)
- CYP3A4 (cytochrome P450 family 3 subfamily A member 4)
- TOP2A (DNA topoisomerase II alpha)

Link: http://www.hmdb.ca/metabolites/HMDB15335
